# bub1-bub3 complex

Organism: Bos taurus
Source: Gene Ontology annotations
Aspect: cellular component
Evidence codes: IBA biological aspect of ancestor

Protein complex that associates with the kinetochores.

Genes annotated directly (1):
- BUB3 (BUB3 mitotic checkpoint protein): part of, IBA

Identifier: GO:1990298
Parent terms: is a protein-containing complex
